Organism: Dictyostelium discoideum
Source: Gene Ontology annotations
Aspect: molecular function
Evidence codes: IBA biological aspect of ancestor; IEA electronic annotation; ISS sequence or structural similarity

Genes annotated directly (1):
- fba: enables, IEA; ISS; IBA

GO term: fructose-bisphosphate aldolase activity
Catalysis of the reaction: beta-D-fructose 1,6-bisphosphate = D-glyceraldehyde 3-phosphate + dihydroxyacetone phosphate.
Identifier: GO:0004332
Parent terms: is a aldehyde-lyase activity
